# SHOX (SHOX homeobox)

Organism: Homo sapiens
Source: ChEA3 tissue library, breast
Content: genes co-expressed with the factor in samples of this tissue

Co-expressed genes (300):
GDPGP1, PCDHGA10, RNF168, FOXP1, GTF2H5, MLLT3, EML6, PPARA, PLCE1, NTNG1, PHKG1, RAD54L2, RP11-38O23.4, Z97634.3, RP11-324H7.1, PLEKHA3, P2RY11, UBE2W, ZNF26, RP11-154D6.2, HNRNPA1P54, NEGR1, CADPS, NR6A1, WIPF2,
LMOD3, NEUROD1, SLITRK5, RP11-354K4.1, WIPF3, C5orf63, CTC-479C5.12, RP11-179A10.2, NABP1, CCNI2, ME2, RP11-24B13.2, CNNM2, SLC60A2P1, HMGN5, GPM6A, TREH, MMP24, BICC1, VDAC1P8, TTC28, MAFF, CATSPERH, RP11-356M20.2, RP4-569D19.5,
GRK4, BTBD7P1, PLD4, RP11-694O4.1, GTF2IP13, RPLP0P2, ZC3H8, FGF8, RPL31P11, RP11-345J4.5, LCMT2, ASB15, RNASEK-C17orf49, ZNG1C, RP11-315D16.2, CRB1, RPSAP48, ALG14, SLC2A4, AC013470.8, TPH1, TMEM223, SLC4A1, SOX11, ZNF688,
NEDD4L, RP11-484L7.1, RP11-229P13.2, OSBPL6, CD47, UQCC3, BRICD5, SIX3, YIPF4, DRC12, SPATA4, RSPH9, ZNF333, SLITRK2, AC006509.7, RAB12, CCR10, DPP6, SCYL3, PCBD2, POFUT4, AC004386.4, GPR62, EIF5AL1, DNASE1,
FAM107A, NDUFA3, UPF3AP2, COL19A1, NCALD, FAM184B, KCNJ15, RAB41, GTF2IRD1P1, UBXN11, POLR2L, RP11-953B20.2, FUZ, TRAPPC5, FGF12, SNX22, ZNF414, EME1, ING2, KLHL34, TNFSF13B, RP11-290O12.1, SLC24A2, LRRC69, SLC3A1,
RP11-255B23.1, FKBP9P1, PIAS2, NMT2, RBM22P2, CDH6, CACNA1A, CHRNE, SNRNP35, ZNF268, LSMEM2, RP11-628J14.1, RP11-44F14.1, ISY1, PET100, SYCE1L, VTI1BP1, ARID3A, RSRC1, SYT14, CCDC107, C3orf62, CDIN1, PDGFA, AC073055.2,
ANKS1B, HSPA4, TIMM13, FAAP24, SCRG1, CASP6, SAG, TVP23A, SRSF6, TEN1-CDK3, CTD-2192J16.22, PPT2-EGFL8, PTCD1, RPS6KA6, U47924.6, HOXC9, PDZD7, CORT, POLR1G, TTF1, FEM1A, CPEB1, CHMP3, RP5-928E24.4, SPATA33,
RAD9A, COA8, BTN3A2, FAM133DP, RP11-480O10.2, ACVR2A, DNMT3A, ZSWIM7, AP1M1, EYA1, STAG2, CDHR2, CEP41, MMAB, HMGN1P3, PLD5, FOXH1, LYRM1, TBC1D3I, CADM1, RP11-529J17.3, RP11-734E19.1, LDHAL6A, SDCCAG8, DAW1,
AP5S1, RP5-994D16.11, ORAI2, PPM1K, GS1-393G12.13, MESD, CCDC180, NRDE2, ERCC4, PSMG4, ERN2, PDK1, SPATA17, PHACTR1, BCORP1, APOOL, SLC25A37, CTD-2369P2.10, TBR1, PGBD4, AC243587.1, HMGN2P5, C12orf43, RP11-358L22.2, CFAP107,
PLAG1, XXBAC-BCX105D18.9, TMEM192, RP11-542C16.2, USP27X, RPS26, NSRP1, DOC2A, RP11-468E2.4, RP11-641D5.1, KLLN, KCNJ3, YAF2, SLITRK4, ZC2HC1C, CCDC74BP1, ZFP91-CNTF, PAQR8, TFDP2, ZNF280B, MAVS, GPANK1, MARVELD2, TMEM53, RPL23AP65,
DNAAF4, RPL23AP38, SRGAP1, RDH11, NEK8, MIA2, SCLY, HMGN1P14, USP8, CISD3, AC008686.1, CABP7, PHAX, IL19, GPATCH4, DLEC1, RTF1, RP11-617J18.1, FMC1, KLHL7, RP11-362F19.2, MAPDA, LENG1, PCDHB1, NUDCD2,
ZNF500, RPL12P36, LYRM2, SREK1IP1, SNF8, CRPPA, FKBP14, ZNF578, ATAD3C, CNR2, ZNF566, DDX27, BRD7, ACYP2, ANK3, SNRPD1, AGBL3, BLOC1S1, FOXP2, IL5RA, GLTP, PDP2, ZNF576, BORCS7, TM4SF20
